TMEM25 (Homo sapiens): relations recorded in curated interaction databases

TMEM25 interacts with ACAD10 (BioGRID) [PMID 33961781]; ADAM9 (IntAct/BioGRID) [PMID 26186194, 28514442, 33961781]; AFG2A (BioGRID) [PMID 33961781]; AFG2B (IntAct/BioGRID) [PMID 26186194, 28514442, 33961781]; AGPAT1 (BioGRID) [PMID 33961781]; ALDH1L2 (BioGRID) [PMID 26186194]; ARSA (IntAct/BioGRID) [PMID 26186194, 28514442, 33961781]; ARSK (IntAct/BioGRID) [PMID 26186194, 28514442, 33961781]; ATXN1L (BioGRID) [PMID 16713569]; B3GLCT (BioGRID) [PMID 26186194]; BANP (IntAct/BioGRID) [PMID 26186194, 28514442]; BCKDHA (BioGRID) [PMID 33961781]; BSCL2 (IntAct/BioGRID) [PMID 26186194, 28514442, 33961781]; BTD (BioGRID) [PMID 26186194]; CACNA2D2 (IntAct/BioGRID) [PMID 26186194, 28514442, 33961781]; CALR (BioGRID) [PMID 33961781]; CERCAM (IntAct/BioGRID) [PMID 26186194, 28514442, 33961781]; CES3 (IntAct/BioGRID) [PMID 26186194, 28514442, 33961781]; CHID1 (BioGRID) [PMID 26186194, 33961781]; CHPF2 (BioGRID) [PMID 33961781]; CHST10 (IntAct/BioGRID) [PMID 28514442, 33961781]; CNP (BioGRID) [PMID 33961781]; CNTNAP3B (IntAct/BioGRID) [PMID 26186194, 28514442]; COCH (IntAct/BioGRID) [PMID 26186194, 28514442, 33961781]; COL14A1 (BioGRID) [PMID 26186194].
TMEM25 interacts with COL18A1 (BioGRID) [PMID 26186194]; COL4A2 (BioGRID) [PMID 26186194]; CRLF1 (BioGRID) [PMID 33961781]; CTBS (BioGRID) [PMID 33961781]; DDX19B (BioGRID) [PMID 33961781]; DHFR2 (IntAct/BioGRID) [PMID 26186194, 28514442, 33961781]; DYNC2I1 (IntAct/BioGRID) [PMID 26186194, 28514442, 33961781]; DYNC2I2 (BioGRID) [PMID 26186194]; EEF1A2 (IntAct/BioGRID) [PMID 26186194, 28514442, 33961781]; EGFR (BioGRID) [PMID 26186194, 33961781]; EHD1 (BioGRID) [PMID 26186194, 33961781]; ENTPD6 (BioGRID) [PMID 26186194]; ERFE (IntAct/BioGRID) [PMID 26186194, 28514442, 33961781]; FAS (BioGRID) [PMID 33961781]; FBXO2 (BioGRID) [PMID 33961781]; FBXO27 (BioGRID) [PMID 33961781]; FIGNL1 (IntAct/BioGRID) [PMID 28514442]; FUT11 (IntAct/BioGRID) [PMID 26186194, 28514442, 33961781]; FUZ (IntAct/BioGRID) [PMID 26186194, 28514442, 33961781]; GALK1 (BioGRID) [PMID 33961781]; GALNT12 (BioGRID) [PMID 26186194]; GALNT18 (IntAct/BioGRID) [PMID 26186194, 28514442, 33961781]; GDF11 (IntAct/BioGRID) [PMID 26186194, 28514442, 33961781]; GLRX3 (IntAct/BioGRID) [PMID 25416956, 29892012]; GNPTG (BioGRID) [PMID 26186194].
TMEM25 interacts with GUSB (BioGRID) [PMID 26186194, 33961781]; HAPLN3 (BioGRID) [PMID 33961781]; HDHD5 (BioGRID) [PMID 33961781]; HKDC1 (BioGRID) [PMID 33961781]; HSPA5 (BioGRID) [PMID 26186194, 33961781]; HTRA1 (IntAct/BioGRID) [PMID 26186194, 28514442, 33961781]; HTRA3 (IntAct/BioGRID) [PMID 26186194, 28514442, 33961781]; HYAL2 (BioGRID) [PMID 33961781]; IARS2 (IntAct/BioGRID) [PMID 26186194, 28514442, 33961781]; IDUA (BioGRID) [PMID 33961781]; ITGA7 (BioGRID) [PMID 33961781]; ITGA8 (IntAct/BioGRID) [PMID 28514442, 33961781]; ITGAV (IntAct/BioGRID) [PMID 28514442, 33961781]; L2HGDH (BioGRID) [PMID 33961781]; LAMA5 (IntAct/BioGRID) [PMID 26186194, 28514442]; LAMB1 (BioGRID) [PMID 26186194]; LAMB2 (IntAct/BioGRID) [PMID 26186194, 28514442, 33961781]; LARGE1 (IntAct/BioGRID) [PMID 26186194, 28514442, 33961781]; LARGE2 (IntAct/BioGRID) [PMID 26186194, 28514442]; LMLN (IntAct/BioGRID) [PMID 26186194, 28514442, 33961781]; LOXL2 (IntAct/BioGRID) [PMID 26186194, 28514442]; LPCAT2 (BioGRID) [PMID 26186194, 33961781]; LPCAT4 (IntAct/BioGRID) [PMID 26186194, 28514442, 33961781]; MAGEB4 (BioGRID) [PMID 33961781]; MAN2A2 (IntAct/BioGRID) [PMID 26186194, 28514442, 33961781].
TMEM25 interacts with METRNL (BioGRID) [PMID 33961781]; MGAT5 (IntAct/BioGRID) [PMID 26186194, 28514442, 33961781]; MNAT1 (BioGRID) [PMID 33961781]; MOXD1 (BioGRID) [PMID 26186194]; NAMPT (IntAct/BioGRID) [PMID 26186194, 28514442, 33961781]; NGLY1 (IntAct/BioGRID) [PMID 26186194, 28514442, 33961781]; NID2 (IntAct/BioGRID) [PMID 26186194, 28514442, 33961781]; NME4 (IntAct/BioGRID) [PMID 28514442, 33961781]; NOMO1 (BioGRID) [PMID 33961781]; NOMO3 (BioGRID) [PMID 26186194]; NUBPL (BioGRID) [PMID 33961781]; OLFM2 (BioGRID) [PMID 33961781]; P3H3 (IntAct/BioGRID) [PMID 26186194, 28514442, 33961781]; PAM (IntAct/BioGRID) [PMID 26186194, 28514442, 33961781]; PC (BioGRID) [PMID 33961781]; PCNA (IntAct) [PMID 26030842]; PCSK6 (IntAct/BioGRID) [PMID 26186194, 28514442, 33961781]; PDF (IntAct/BioGRID) [PMID 26186194, 28514442, 33961781]; PEX6 (IntAct/BioGRID) [PMID 26186194, 28514442, 33961781]; PIGG (BioGRID) [PMID 33961781]; PLAT (IntAct/BioGRID) [PMID 26186194, 28514442, 33961781]; PLXNA1 (IntAct/BioGRID) [PMID 26186194, 28514442]; POGLUT1 (IntAct/BioGRID) [PMID 26186194, 28514442, 33961781]; POGLUT2 (BioGRID) [PMID 33961781]; POGLUT3 (BioGRID) [PMID 33961781].
TMEM25 interacts with PON2 (BioGRID) [PMID 33961781]; RABGGTB (IntAct/BioGRID) [PMID 25416956]; RPL23 (IntAct/BioGRID) [PMID 26186194, 28514442]; RPS6KA5 (BioGRID) [PMID 33961781]; SAMHD1 (BioGRID) [PMID 33961781]; SEMA3B (BioGRID) [PMID 33961781]; SEMA3C (BioGRID) [PMID 33961781]; SEMA4F (BioGRID) [PMID 26186194, 33961781]; SERPINF1 (BioGRID) [PMID 26186194, 33961781]; SGSH (BioGRID) [PMID 26186194]; SIL1 (BioGRID) [PMID 33961781]; SIRT3 (IntAct/BioGRID) [PMID 28514442]; SLC39A3 (BioGRID) [PMID 33961781]; SLC7A11 (BioGRID) [PMID 33961781]; SP3 (BioGRID) [PMID 26186194]; ST3GAL4 (BioGRID) [PMID 33961781]; TAFAZZIN (IntAct/BioGRID) [PMID 26186194, 28514442, 33961781]; TAP1 (BioGRID) [PMID 33961781]; TAP2 (BioGRID) [PMID 33961781]; TCTN1 (IntAct/BioGRID) [PMID 26186194, 28514442, 33961781]; TGFB1 (BioGRID) [PMID 33961781]; TMEM132A (IntAct/BioGRID) [PMID 26186194, 28514442, 33961781]; TPRKB (BioGRID) [PMID 26186194]; TRMT2A (BioGRID) [PMID 33961781]; TUBA1A (BioGRID) [PMID 26186194].
TMEM25 interacts with TUBA4A (IntAct/BioGRID) [PMID 26186194, 28514442, 33961781]; TUBB (BioGRID) [PMID 33961781]; TUBB3 (IntAct/BioGRID) [PMID 28514442, 33961781]; TUBB8 (IntAct/BioGRID) [PMID 26186194, 28514442, 33961781]; TUFM (BioGRID) [PMID 33961781]; UMPS (BioGRID) [PMID 33961781]; ZNF302 (IntAct/BioGRID) [PMID 26186194, 28514442, 33961781]; ZNG1A (BioGRID) [PMID 33961781].